# negative regulation of cholesterol transport

Organism: Danio rerio
Source: Gene Ontology annotations
Aspect: biological process
Evidence codes: IBA biological aspect of ancestor

Any process that stops, prevents, or reduces the frequency, rate or extent of the directed movement of cholesterol into, out of or within a cell, or between cells, by means of some agent such as a transporter or pore.

Genes annotated directly (1):
- apoc1 (apolipoprotein C1): involved in, IBA

Identifier: GO:0032375
Synonyms: down regulation of cholesterol transport; down-regulation of cholesterol transport; downregulation of cholesterol transport
Parent terms: is a negative regulation of sterol transport; is a regulation of cholesterol transport
Regulates: negatively regulates cholesterol transport
